Organism: Homo sapiens
Source: Harmonizome dataset Guide to Pharmacology Protein Ligands of Receptors
Set type: ligand (protein)
Association: receptor-ligand (protein) associations by expert curation
Measurement: association by literature curation

Genes (2):
CSF2RA, CSF1R

Gene set: CSF2
colony stimulating factor 2 (granulocyte-macrophage). The protein encoded by this gene is a cytokine that controls the production, differentiation, and function of granulocytes and macrophages. The active form of the protein is found extracellularly as a homodimer. This gene has been localized to a cluster of related genes at chromosome region 5q31, which is known to be associated with interstitial deletions in the 5q- syndrome and acute myelogenous leukemia. Other genes in the cluster include those encoding interleukins 4, 5, and 13. [provided by RefSeq, Jul 2008] (NCBI Entrez Gene Database, 1437)
Link: http://www.guidetopharmacology.org/GRAC/LigandDisplayForward?ligandId=1437
